acrocapitofemoral dysplasia
Homo sapiens, Alliance of Genome Resources disease annotations

An osteochondrodysplasia characterized by postnatal-onset disproportionate short stature, relatively large head, narrow thorax, lumbar lordosis, short limbs, and brachydactyly with small broad nails and that has material basis in homozygous mutation in the Indian hedgehog homolog (IHH) gene on chromosome 2q35.

Identifier: DOID:0050604
Synonyms: ACFD
Parent terms: is a brachydactyly; is a autosomal recessive disease; is a osteochondrodysplasia; is a Growth Disorders
Evidence codes: IAGP association of genotype and phenotype

Associated genes (1):
- IHH (Indian hedgehog signaling molecule): implicated, IAGP PMID:12632327; IAGP
